Disease: neurodevelopmental disorder with thin corpus callosum, hypotonia, and absent language
Species: Homo sapiens
Database: Rat Genome Database disease ontology annotations
Description: An autosomal recessive intellectual developmental disorder characterized by microcephaly, thinning of the corpus callosum, intellectual disability, hypotonia, and spasticity that has material basis in homozygous or compound heterozygous mutation in the EEF1D gene on chromosome 8q24.
Identifier: DOID:0070819
Synonyms: NEDTCHAL
Parent terms: is a autosomal recessive intellectual developmental disorder; is a Muscle Hypotonia; is a language disorder
Evidence codes: IAGP association of genotype and phenotype

Genes annotated directly (1):
- EEF1D (eukaryotic translation elongation factor 1 delta): IAGP from ClinVar; IAGP from OMIM; IAGP from ClinVar PMID:25741868; 1 more
